# NONMMUG025556

Organism: Mus musculus
Source: miEAA, NPInter precursor

microRNAs (2):
- mmu-mir-132
- mmu-mir-212
